Organism: Homo sapiens
Source: GenCC gene-disease validity submissions

Genes (1):
- NTHL1 (nth like DNA glycosylase 1): definitive (autosomal recessive, Ambry Genetics); strong (autosomal recessive, Genomics England PanelApp); strong (autosomal recessive, Labcorp Genetics (formerly Invitae)) PMID:17029639 PMID:25938944; supportive (autosomal recessive, Orphanet) PMID:25938944 PMID:26559593

Disease: familial adenomatous polyposis 3
Identifier: MONDO:0014630
